Organism: Homo sapiens
Source: Enrichr library Rummagene transcription factors
Set type: gene sets mined from supplementary tables of open-access papers
Resource: https://rummagene.com/

Genes (50):
NDC80 NDN NDUFA7 NDUFAB1 NDUFAF4 NDUFB11 NDUFB3 NEFL NEK2 NES NFIB NHP2 NID1 NIP7 NIPSNAP1 NISCH NIT2 NKAIN1 NME1 NME5 NMU NOC2L NOL11 NOP16 NPM1
NPR2 NPTX2 NPY1R NR2F2 NR3C1 NR3C2 NR4A1 NRN1 NRP1 NT5E NUDT21 NUP155 NUP37 NUP43 NUP98 NUSAP1 NXF1 NXN OGN OIP5 OLA1 OLFML1 OLFML2B OLFML3 OPTN

Gene set: PMC3654875-1755-8794-6-S2-S2-S1.pdf-12-NCOA1 NCOA1
Study: PMC3654875
